Thalassotalea agarivorans: curated Gene Ontology annotations
Source: UniProt-GOA
Evidence codes: EXP inferred from experiment

alpha-agarase activity (molecular function, GO:0033953)
- agaA33 (Alpha-agarase): enables, EXP PMID:15902469; enables, EXP PMID:17177517
